Organism: Canis lupus familiaris
Source: Gene Ontology annotations
Aspect: biological process
Evidence codes: IEA electronic annotation

Genes annotated directly (1):
- OXSM (3-oxoacyl-ACP synthase, mitochondrial): involved in, IEA

Further genes annotated to more specific terms (1):
THNSL2

GO term: short-chain fatty acid biosynthetic process
The chemical reactions and pathways resulting in the formation of a short-chain fatty acid. A short-chain fatty acid has an aliphatic tail containing fewer than 6 carbons.
Identifier: GO:0051790
Synonyms: short chain fatty acid biosynthesis; short chain fatty acid biosynthetic process; short-chain fatty acid anabolism; short-chain fatty acid biosynthesis; short-chain fatty acid formation; short-chain fatty acid synthesis
Parent terms: is a fatty acid biosynthetic process; is a short-chain fatty acid metabolic process
Child terms with annotated genes: 2-oxobutyrate biosynthetic process (1)
